# ornithine carbamoyltransferase deficiency

Organism: Saccharomyces cerevisiae S288C
Source: Alliance of Genome Resources disease annotations
Evidence codes: IEA electronic annotation; ISS sequence or structural similarity

An urea cycle disorder that involves a mutated and ineffective form of the enzyme ornithine transcarbamylase.

Associated genes (1):
- ARG3 (ornithine carbamoyltransferase): implicated via orthology, IEA based on OTC (Hsa), Otc (Mmu), Otc (Rno) | implicated, ISS based on OTC (Hsa) PMID:37146589; ISS based on OTC (Hsa) PMID:41108081

Identifier: DOID:9271
Synonyms: deficiency disease, ornithine carbamoyltransferase; deficiency of citrulline phosphorylase; Ornithine Transcarbamylase Deficiencies; Ornithine Transcarbamylase Deficiency; Ornithine Transcarbamylase Deficiency Disease; ORNITHINE TRANSCARBAMYLASE DEFICIENCY, HYPERAMMONEMIA DUE TO
Parent terms: is a X-linked monogenic disease; is a Hyperammonemia; is a urea cycle disorder
